# Leukemia_Song06_27genes

Organism: Homo sapiens
Source: GeneSigDB
Tissue: Leukemia
Study organism: Human
Platform: Custom cDNA Array
Source paper: PMID 16458935, Table31

Table 3 The 27 genes down-regulated 3-fold or greater in AML-2/DX100 cells compared to AML-2/WT cells

Genes (25):
DEFB1 CCL21 ORM1 CD70 IGSF1 GOLGA8A CYFIP2 PTPRZ1 DHCR7 HYOU1 AGT MT1X RPS4Y1 CPD MT1H SCD FZD9 LRPAP1 CTSG ITIH3 CSF3R P2RX1 B3GNT1 MT1B ITGB2
